# ZNF396 (zinc finger protein 396)

Organism: Homo sapiens
Source: ChEA3 tissue library, heart
Content: genes co-expressed with the factor in samples of this tissue

Co-expressed genes (300):
AL645728.1, RPS6P20, AL132640.1, C15orf40, AC004824.1, AC004824.2, AC007347.1, AC005086.2, CTB-159G17.3, AL691477.1, CH17-60O17.11, IGHVII-44-2D, AC090154.1, CA5A, AL354828.2, NECTIN4-AS1, TERB1, AL353898.1, AC073657.1, AC004953.1, IGHVII-20-3, ZNF674, CDH18, AC131263.1, AC008759.1,
RP11-346I3.2, FTLP6, AC008914.1, IZUMO2, AC016712.1, SLC19A4P, IGHVII-23-1, AL365202.1, SFI1, GPR82, AC093826.1, AC074019.2, ZNF321P, CD22, OR7D2, IDO2, GTF2IP11, TMEM105, OLA1P2, AC069542.1, RP11-2I17.1, RP11-44D5.1, CSF2RA, AC017081.1, AC017081.3,
AC009060.1, SLC52A1, AC111200.2, RP11-624J6.2, RP5-1198O20.5, ZPR1, TMEM145, ELOCP33, ZNF788P, AC073065.3, IL12RB1, AC073072.1, RP4-701O16.5, AL023875.1, MOGAT3, RPL18AP3, HSCB, MRPS17P1, AC107081.1, YWHAQP5, BCL2L14, BRDT, DYDC1, RBM22P2, TBC1D8B,
RP11-809N15.3, BNIP3P28, FAM221A, HERC2P5, ZNF485, HERC2P8, VSIG1, IGHVII-28-2, AC010287.1, MGC2752, CFAP107, PRR19, IGHVII-30-43, RHBG, ANKRD62, PSMD10P2, ZNF829, ZNF554, CTB-134H23.3, SPIB, CCDC57, AL049794.1, AC092933.4, RP13-198D9.4, CTD-2547L16.3,
ATP1A4, FUT2, NCMAP, RP11-58E21.1, CYP2B7P, ARL17B, RP11-648O15.1, CFAP54, KRTAP9-6, HINFP, RPL21P122, XKR9, RGPD8, FBXW10, TRAPPC2, NPFFR1, RP11-531F16.3, CCR4, CRX, FBXL18, KIF6, HAP1, PNLIPP1, SLC25A21, CTD-2245F17.3,
SAG, ASB3, AC073551.1, DLEU1, GUSBP5, CFAP97D1, OPRD1, LRRC57, TBC1D30, LYPD5, AP006285.1, AP006285.2, CCL22, UNGP1, BNIP3P37, GUSBP3, UNC13B, AC105339.1, USP8, PGPEP1, TMEM213, ZNF490, ZBTB8B, ZNF430, KCNG4,
GINS3, RP5-859M6.1, RP11-333E13.4, WDR17, AC073333.1, ZNF793, RP11-382D8.5, ZNF26, AF111168.1, CD6, RP11-124D2.7, PBOV1, MITD1, FCRL2, ST18, MAP4K1, TMEM212, CTC-539A10.7, INTS10, SPATA31G1, NOTO, AC012454.4, ZNF546, STAG3L5P, CTD-2651B20.5,
RP11-438J1.1, CDHR4, SLC47A2, RP11-47I22.4, RPL29P25, FAM227A, AL136097.1, TMEM192, HMGB1P39, ADGRD2, AC136289.1, MAPK9, ZNF101, RP11-1348G14.1, TMEM154, TRIM72, INGX, ZNF7, RPL7P41, SIDT1, CFHR1, MTO1, TRMT10B, NSG1, PCDHB11,
HIVEP2, TOR3A, RP11-192H23.4, ZBTB8A, SYTL1, CLNK, GLIPR1L2, IRGM, CCL5, RP11-1113L8.6, PIGB, CTRC, STKLD1, RP11-536C10.3, CSTL1, MTRNR2L10, DIRAS2, LINC02210, CCDC144CP, PCDHGA8, GEMIN6, ZNF527, ZNF273, FCAR, IARS2P1,
ZNF774, ZNF283, RP11-77H9.1, RP11-1070B7.3, KIAA0586, CHST12, PCDHGA9, KIR3DX1, SIGLEC15, ZNF483, SNX18P25, SSTR2, POLK, METTL2B, EML2, AP005901.1, ZBTB25, MEFV, RP11-44F14.1, LMNTD1, PRRG4, AC005086.1, SMG1P1, DFFA, HES2,
SMG1P5, HYAL4, SYCP1, CREG2, TAS2R4, RP11-169L17.3, DOCK8-AS1, TLCD2, RP11-730A19.5, MFSD1P1, CHD2, INVS, SLC12A6, RP11-619A10.1, SLC12A3, ZNF595, DACT3, TCEANC2, ZNF716, ACP7, VMAC, RPS20P22, CTD-2540L5.9, SNX18P12, SNX18P10,
AGMAT, RP11-1070B7.1, PCDHGA6, RP11-339B9.1, ZNF568, ANO2, FFAR1, ZNF669, C1orf167, NPAP1P3, GYG2P1, PCDHGB2, TBC1D27P, ZNF470, ZNF549, RP11-266I3.1, ZNF208, NCOR1, SNX18P1Y, DFFB, SLC5A5, MDM2, PCDHGA5, VENTXP4, IGHVII-44-3
